Abnormality of lower limb joint
Homo sapiens, Human Phenotype Ontology gene annotations

Identifier: HP:0100491
Synonyms: Abnormality of the joints of the lower limbs
Parent terms: is a Abnormal joint morphology; is a Abnormality of the lower limb
Child terms with annotated genes: Abnormal hip joint morphology (397); Abnormality of the knee (468); Abnormality of the ankle (208); Synostosis involving bones of the lower limbs (33)
Further genes annotated only to more specific terms: 801

Genes with this phenotype in their diseases (2):
- FGFR3 (fibroblast growth factor receptor 3): Camptodactyly-tall stature-scoliosis-hearing loss syndrome (ORPHA:85164, very frequent)
- NTRK1 (neurotrophic receptor tyrosine kinase 1): Hereditary sensory and autonomic neuropathy type 4 (ORPHA:642, frequent)
